Organism: Homo sapiens
Source: Harmonizome dataset DGIdb Drug Targets 2026
Set type: drug
Association: protein-drug associations by data aggregation and curation
Measurement: association by data aggregation

Genes (7):
BRCA1 NPC1 RAB9A ATAD5 CYP2C19 CYP1A2 NFE2L2

Gene set: PIFEXOLE
Link: https://dgidb.org/results?searchType=drug&searchTerms=PIFEXOLE
